# GOBP_NEGATIVE_REGULATION_OF_MITOCHONDRIAL_FISSION

Organism: Mus musculus
Source: MSigDB 2026.2.Mm, GO biological process

negative regulation of mitochondrial fission

Members (8):
Prkn, Mfn2, Mapt, Ppargc1a, Pparg, 4930550C14Rik, Pink1, Mfn1

Exact source: GO:0090258
